Relations of Homo sapiens SAMD3 in curated interaction databases, through Pathway Commons

SAMD3 interacts with ACACB (BioGRID) [PMID 33961781]; AKAP9 (IntAct/BioGRID) [PMID 25416956]; ATXN1 (IntAct) [PMID 32814053]; ATXN10 (IntAct) [PMID 32814053]; CFAP206 (IntAct/BioGRID) [PMID 25416956]; CFTR (IntAct) [PMID 35156780]; DBH (IntAct) [PMID 32814053]; DMWD (IntAct) [PMID 32814053]; FANCG (IntAct/BioGRID/HPRD) [PMID 16189514]; FXN (IntAct) [PMID 32814053]; GFAP (IntAct) [PMID 32814053]; HERC2 (BioGRID) [PMID 33961781]; HSPB1 (IntAct) [PMID 32814053]; HSPD1 (IntAct/BioGRID) [PMID 25416956, 31515488]; HTRA2 (IntAct) [PMID 32814053]; HTT (IntAct) [PMID 32814053]; JPH3 (IntAct) [PMID 32814053]; KDM1A (IntAct/BioGRID) [PMID 23455924]; KIF1B (IntAct) [PMID 32814053]; LITAF (IntAct) [PMID 32814053]; LMO3 (IntAct/BioGRID) [PMID 25416956]; MYO9A (BioGRID) [PMID 33961781]; NDUFV2 (IntAct) [PMID 32814053]; NEURL4 (BioGRID) [PMID 33961781]; NOS3 (IntAct) [PMID 32814053].
SAMD3 interacts with PRKCG (IntAct) [PMID 32814053]; PRMT1 (IntAct/BioGRID) [PMID 23455924]; PRNP (IntAct) [PMID 32814053]; PRPH (IntAct) [PMID 32814053]; PRPS1 (IntAct) [PMID 32814053]; RNF123 (BioGRID) [PMID 29676528]; SETX (IntAct) [PMID 32814053]; SPRED1 (IntAct) [PMID 32814053]; SUGP2 (BioGRID) [PMID 33961781]; TRIM7 (BioGRID) [PMID 33961781]; WFS1 (IntAct) [PMID 32814053].